Phenotype: posterior intestine
Species: Danio rerio
Database: ZFIN single-gene phenotypes, by affected structure or process
Description: The posterior intestine has short longitudinally arranged epithelial folds which are similar to the colon of higher vertebrates.
Identifier: ZFA:0000706
Parent terms: is a anatomical entity; is a multi-tissue structure; part of intestine
Child terms with annotated genes: posterior intestine epithelium (7)
Aspect: zebrafish anatomy

Genes whose perturbation gives this phenotype (35):
- ache (acetylcholinesterase (Yt blood group)): (lacks parts or has fewer parts of type enteric neuron) em2Tg + CRISPR2-ache ZDB-PUB-240530-4
- ahctf1 (AT-hook containing transcription factor 1): (nuclear pore decreased amount) ahctf1<ti262c/ti262c> ZDB-PUB-081105-5; (nuclear pore decreased amount) WT + MO1-ahctf1 + MO2-ahctf1 ZDB-PUB-081105-5
- ascl1a (achaete-scute family bHLH transcription factor 1a): (peristalsis decreased occurrence) ascl1a<t25215/t25215> ZDB-PUB-130207-8
- axin1 (axin 1): (epithelial cell increased amount) axin1<tm213/tm213> ZDB-PUB-101011-48
- bmp2b (bone morphogenetic protein 2b): (decreased amount) WT + MO5-bmp2b ZDB-PUB-191219-8
- chd8 (chromodomain helicase DNA binding protein 8): (goblet cell decreased amount) chd8<sa19827/sa19827> (AB) ZDB-PUB-221115-77
- clmpa (CXADR like cell adhesion molecule a): (decreased length) AB + MO3-clmpa ZDB-PUB-250109-172
- ddx46 (DEAD-box helicase 46): (apoptotic) ddx46<ha4/ha4> (AB) ZDB-PUB-120327-7
- desmb (desmin b): (decreased amount) desmb<kg156/kg156> (AB) ZDB-PUB-210407-73; (decreased distribution) desmb<kg156/kg156> (AB) ZDB-PUB-210407-73
- dld (deltaD): (goblet cell increased amount) dld<tr233/tr233> ZDB-PUB-180225-2
- dnmt1 (DNA methyltransferase 1): (enteric neuron decreased amount) dnmt1<s904/s904> ZDB-PUB-200515-13; (serotonergic neuron decreased amount) dnmt1<s904/s904> ZDB-PUB-200515-13; (smooth muscle cell decreased amount) dnmt1<s904/s904> ZDB-PUB-200515-13
- elp1 (elongator acetyltransferase complex subunit 1): (enteric neuron absent) WT + MO2-elp1 ZDB-PUB-150227-6; (enteric neuron absent) WT + MO1-elp1 ZDB-PUB-150227-6
- erbb3b (erb-b2 receptor tyrosine kinase 3b): (enteric neuron decreased amount) AB + MO2-erbb3b ZDB-PUB-231128-3
- etv1 (ETS variant transcription factor 1): (lacks parts or has fewer parts of type enteric neuron) em2Tg + CRISPR1-etv1 ZDB-PUB-240530-4
- flot1a (flotillin 1a): (lacks parts or has fewer parts of type enteric neuron) em2Tg + CRISPR1-flot1a ZDB-PUB-240530-4
- foxp3a (forkhead box P3a): (decreased amount) foxp3a<um252/um252> (AB) ZDB-PUB-171028-22
- gfra1a (gdnf family receptor alpha 1a): (lacks parts or has fewer parts of type enteric neuron) em2Tg + CRISPR1-gfra1a ZDB-PUB-240530-4
- klf4 (KLF transcription factor 4): (goblet cell decreased amount) AB + MO1-klf4 + MO2-klf4 ZDB-PUB-110629-13
- mapk7 (mitogen-activated protein kinase 7): (increased permeability) mapk7<syu501/syu501> (AB) ZDB-PUB-230601-34
- med24 (mediator complex subunit 24): (neuron decreased amount) med24<w24/w24> ZDB-PUB-151222-17; (has fewer parts of type enteric neuron) med24<w24/w24> ZDB-PUB-151222-17; (lacks parts or has fewer parts of type enteric neuron) med24<w24/w24> ZDB-PUB-151222-17; 1 more
- meis3 (myeloid ecotropic viral integration site 3): (enteric neuron absent) AB + MO1-meis3 ZDB-PUB-150912-13
- myd88 (MYD88 innate immune signal transduction adaptor): (goblet cell decreased amount) WT + MO2-myd88 ZDB-PUB-180225-2; (goblet cell decreased amount) myd88<hu3568/hu3568> ZDB-PUB-180225-2; (goblet cell decreased amount) myd88<hu3568/+> ZDB-PUB-180225-2
- myh11a (myosin, heavy chain 11a, smooth muscle): (epithelial cell migration increased occurrence) myh11a<m498/+>; myh11a<p318/+> ZDB-PUB-160220-3; (distended) myh11a<m498/m498> (AB) ZDB-PUB-050510-3; (cystic) myh11a<m498/m498> (AB) ZDB-PUB-050510-3; 8 more
- oprd1b (opioid receptor, delta 1b): (lacks parts or has fewer parts of type enteric neuron) em2Tg + CRISPR1-oprd1b ZDB-PUB-240530-4
- oprl1 (opiate receptor-like 1): (lacks parts or has fewer parts of type enteric neuron) em2Tg + CRISPR1-oprl1 ZDB-PUB-240530-4
- pafah1b1b (platelet-activating factor acetylhydrolase 1b, regulatory subunit 1b): (morphology) WT + MO1-pafah1b1b ZDB-PUB-090807-21
- ret (ret proto-oncogene receptor tyrosine kinase): (neuron absent) WT + MO2-ret ZDB-PUB-080622-24
- rufy3 (RUN and FYVE domain containing 3): (lacks parts or has fewer parts of type enteric neuron) em2Tg + CRISPR1-rufy3 ZDB-PUB-240530-4
- slc39a11 (solute carrier family 39, member 11): (intestinal villus decreased ratio posterior intestine) slc39a11<zju41/zju41> ZDB-PUB-240808-10
- tnfrsf1a (tumor necrosis factor receptor superfamily, member 1a): (goblet cell decreased amount) WT + MO1-tnfrsf1a + MO2-tnfrsf1a ZDB-PUB-180225-2
- tp53 (tumor protein p53): (neoplastic) tp53<zy7/+> (AB) ZDB-PUB-100119-13; (neoplastic) tp53<zy7/zy7> (AB) ZDB-PUB-100119-13
- uhrf1 (ubiquitin-like with PHD and ring finger domains 1): (enteric neuron decreased amount) uhrf1<b1115/+>; uhrf1<hi272Tg/+> ZDB-PUB-200515-13; (enteric neuron decreased amount) uhrf1<b1115/b1115>; w37Tg ZDB-PUB-200515-13; (smooth muscle cell decreased amount) uhrf1<b1115/b1115> ZDB-PUB-200515-13; 3 more
- vgf (VGF nerve growth factor inducible): (lacks parts or has fewer parts of type enteric neuron) em2Tg + CRISPR1-vgf ZDB-PUB-240530-4
- vipb (vasoactive intestinal peptide b): (lacks parts or has fewer parts of type enteric neuron) em2Tg + CRISPR1-vipb ZDB-PUB-240530-4
- wnt3 (wingless-type MMTV integration site family, member 3): (distended) ki2Tg + MO1-wnt3 ZDB-PUB-150625-6

Further genes annotated to more specific terms (4):
- cdx1b (caudal type homeobox 1 b)
- cyp7a1 (cytochrome P450 family 7 subfamily A member 1)
- nr1h4 (nuclear receptor subfamily 1, group H, member 4)
- slc10a2 (solute carrier family 10 member 2)
